vascular endothelial growth factor receptor 2 binding
Sus scrofa, Gene Ontology annotations

Binding to a vascular endothelial growth factor receptor 2.

Identifier: GO:0043184
Synonyms: Flk-1 binding; kinase domain region binding; VEGF receptor 2 binding; VEGFR 2 binding
Parent terms: is a vascular endothelial growth factor receptor binding
Aspect: molecular function
Evidence codes: IBA biological aspect of ancestor; IEA electronic annotation; ISS sequence or structural similarity

Genes annotated directly (3):
- CADM4 (cell adhesion molecule 4): enables, IBA
- PDCL3 (phosducin like 3): enables, IBA; IEA
- VEGFA (vascular endothelial growth factor A): enables, IEA; ISS

Genes annotated directly: enables, IEA (4):
ITGB3, DAB2IP, GREM1, CCDC88A
